Organism: Homo sapiens
Source: miEAA, miRTarBase mature

microRNAs (1):
hsa-miR-335-5p

microRNA set: TWF1P1
